# Neuronal progenitor cell, Undefined

Organism: Homo sapiens
Source: CellMarker 2.0
Tissue: Undefined
Condition: normal

Marker genes (3):
- MAP2 (microtubule associated protein 2): single-cell sequencing (PMID 27534536)
- PAX6 (paired box 6): single-cell sequencing (PMID 27534536)
- SOX2 (SRY-box transcription factor 2): single-cell sequencing (PMID 27534536)

Papers: Single-cell RNA-seq reveals novel regulators of human embryonic stem cell differentiation to definitive endoderm. Genome biology 2016 (PMID 27534536)
